Organism: Homo sapiens
Source: Harmonizome dataset HMDB Metabolites of Enzymes
Set type: metabolite
Association: protein-metabolite associations by manual literature curation
Measurement: association by literature curation

Genes (77):
ARFGAP1, ABCB4, CHKA, ATP10A, PLA2G4E, PLSCR1, PITPNM2, PLA2G4D, PLTP, PITPNM1, PCYT1A, PLD2, PLA2G2C, PITPNM3, PLA2G4C, LYPLA1, PLA2G2E, PLA2G6, ATP11A, APOA5, LPCAT3, PLD4, PLD1, CLC, PEBP4,
PITPNA, PLSCR4, PLSCR3, PLA2G2F, PLA2G1B, PLB1, LYPLA2, ATP8B3, CHPT1, ATP8A2, PLD3, ATP10D, PEMT, LPCAT1, SCGB1A1, ATP8A1, LRAT, ATP8B4, PNPLA6, ATP11C, ATP10B, PLD6, PLA2G15, CEPT1, SGMS2,
PLA2G10, MOGAT2, PLA2G4F, LCAT, PLA2G2D, PLSCR5, PTDSS1, PLA2G5, PEBP1, PITPNB, PLSCR2, ATP11B, SGMS1, ATP9A, PLA2G2A, ATP8B1, PLA2G4B, PLA2G12A, BDH1, PCTP, PLCD3, ATP8B2, PLA2G12B, PLA2G3, PLA2G4A,
PCYT1B, LPCAT2

Gene list: PC(14:1(9Z)/22:0)
Link: http://www.hmdb.ca/metabolites/HMDB07919
